Cell type: Renal Vesicle cells, Kidney
Species: Homo sapiens
Database: ScType database
Tissue: Kidney

Expressed markers (12):
- BMP2 (bone morphogenetic protein 2)
- DKK1 (dickkopf Wnt signaling pathway inhibitor 1)
- DLL1 (delta like canonical Notch ligand 1)
- EMX2 (empty spiracles homeobox 2)
- GREB1 (growth regulating estrogen receptor binding 1)
- LHX1 (LIM homeobox 1)
- NCAM1 (neural cell adhesion molecule 1)
- PAPSS2 (3'-phosphoadenosine 5'-phosphosulfate synthase 2)
- PCSK9 (proprotein convertase subtilisin/kexin type 9)
- POU3F3 (POU class 3 homeobox 3)
- TMEM100 (transmembrane protein 100)
- WT1 (WT1 transcription factor)
